# histone H3K56ac reader activity

Organism: Rattus norvegicus
Source: Gene Ontology annotations
Aspect: molecular function
Evidence codes: ISO sequence orthology

A histone reader that recognizes a histone H3 acetylated at lysine 56.

Genes annotated directly (1):
- Pou5f1 (POU class 5 homeobox 1): enables, ISO

Identifier: GO:0140129
Parent terms: is a histone H3 reader activity
